Brain_Yang04_44genes
Homo sapiens, GeneSigDB

Table 2. Summary of differentially expressed genes between the 5-Aza-dCa treated and untreated NB cell line

Tissue: Brain
Study organism: Human
Platform: affy_U133A
Source paper: PMID 15231663, Table21

Genes (43):
GLRA3, CD226, GPR85, GLRB, CDKN1A, NR0B1, FLG, GPR37, METAP2, PCDH9, HLA-E, REL, SCN11A, AIM2, INE1, FDXR, TRIM10, ANXA2, MSL3, ELOVL4, HLA-DRB3, TFAP4, HSPA1A, RNASE4, CTNNBIP1,
SFTPC, ELOA2, THBS1, COPA, STK3, CHRNB3, FAS, MED7, ELP1, SLC30A1, SMARCA2, ZBTB1, LY96, PKP2, SERPINH1, BMPR2, SLC4A10, EGFL6
